Organism: Rattus norvegicus
Source: Enrichr library MoTrPAC 2023
Set type: genes responding to endurance training in rat tissues
Resource: https://motrpac-data.org/

Up-regulated or higher (5):
- AABR07034428.1
- Fzd6 (frizzled class receptor 6)
- Hsd11b2 (hydroxysteroid 11-beta dehydrogenase 2)
- Sccpdh (saccharopine dehydrogenase (putative))
- Slc39a8 (solute carrier family 39 member 8)

Down-regulated or lower (8):
AABR07044416.2 AABR07072539.2 Alpi Apoa4 Fam131a Igkv2-112l2 Peli1 Rap1gap

Gene list: T60-Adrenal Female 4W
